Organism: Macaca mulatta
Source: Gene Ontology annotations
Aspect: biological process
Evidence codes: IBA biological aspect of ancestor; IEA electronic annotation

Genes annotated directly (2):
- NPHP4 (nephrocystin 4): involved in, IBA
- MAPK15 (mitogen-activated protein kinase 15): involved in, IEA

Genes annotated directly: involved in, IBA; IEA (4):
CC2D2A, TCTN1, TCTN2, TMEM107

Further genes annotated to more specific terms (1):
SPATA7

GO term: protein localization to ciliary transition zone
A process in which a protein is transported to, or maintained in, a location within a ciliary transition zone.
Identifier: GO:1904491
Synonyms: protein localisation in ciliary transition zone; protein localisation to ciliary transition zone; protein localization in ciliary transition zone
Parent terms: is a protein localization to cilium
Child terms with annotated genes: protein localization to photoreceptor connecting cilium (1)
